Organism: Homo sapiens
Source: DISEASES (Jensen lab), knowledge channel; confidence from 1 to 5

Genes annotated directly: confidence 5, MedlinePlus (11):
- ETV4 (ETS variant transcription factor 4)
- ERG (ETS transcription factor ERG)
- ETV1 (ETS variant transcription factor 1)
- COL1A1 (collagen type I alpha 1 chain)
- EWSR1 (EWS RNA binding protein 1)
- FUS (FUS DNA/RNA binding protein)
- FEV (FEV transcription factor, ETS family member)
- FLI1 (Fli-1 proto-oncogene, ETS transcription factor)
- PDGFB (platelet derived growth factor subunit B)
- TBXT (T-box transcription factor T)
- ABCB7 (ATP binding cassette subfamily B member 7)

Further genes annotated to more specific terms (11):
AADAC, RB1, TSC1, ALK, PHOX2B, ERBB2, KIF1B, MYCN, LMO1, TSC2, BARD1

Term: connective tissue cancer
A musculoskeletal system cancer that is located in connective tissue.
Identifier: DOID:201
Synonyms: mesenchymal tissue malignant neoplasm
Parent terms: is a musculoskeletal system cancer; is a Connective Tissue Neoplasms
Child terms with annotated genes: bone cancer (10); perivascular tumor (2); fibrosarcoma (3); Ewing sarcoma (8)
